autosomal recessive nonsyndromic deafness 101
Rattus norvegicus, Alliance of Genome Resources disease annotations

An autosomal recessive nonsyndromic deafness that has material basis in mutation in the GRXCR2 gene on chromosome 5q32.

Identifier: DOID:0110462
Synonyms: autosomal recessive deafness 101; AUTOSOMAL RECESSIVE NONSYNDROMIC HEARING LOSS 101; DEAFNESS, AUTOSOMAL RECESSIVE 101; DFNB101; GRXCR2-related condition
Parent terms: is a autosomal recessive nonsyndromic deafness
Evidence codes: IEA electronic annotation

Associated genes (1):
- Grxcr2 (glutaredoxin and cysteine rich domain containing 2): implicated via orthology, IEA based on GRXCR2 (Hsa)
